Organism: Saccharomyces cerevisiae
Source: YeastEnrichr library GO Biological Process 2018
Set type: genes annotated to a Gene Ontology biological process

Genes (15):
- ELG1 (Elg1p)
- FUS3 (mitogen-activated serine/threonine-protein kinase FUS3)
- MMS1 (Mms1p)
- RAD3 (TFIIH/NER complex ATP-dependent 5'-3' DNA helicase subunit RAD3)
- RTT101 (cullin RTT101)
- RTT103 (Rtt103p)
- RTT105 (Rtt105p)
- RTT107 (Rtt107p)
- RTT109 (H3 histone acetyltransferase RTT109)
- SSL2 (TFIIH/NER complex ATPase/helicase subunit SSL2)
- STE11 (mitogen-activated protein kinase kinase kinase STE11)
- STE4 (G protein subunit beta)
- STE5 (Ste5p)
- STE7 (mitogen-activated protein kinase kinase STE7)
- TEC1 (Tec1p)

Gene set: regulation of transposition, RNA-mediated (GO:0010525)
